TECR (Homo sapiens): relations recorded in curated interaction databases

TECR interacts with ABCE1 (BioGRID) [PMID 25659154]; ACADM (BioGRID) [PMID 26344197]; ACE2 (BioGRID) [PMID 34709727]; ACTB (BioGRID) [PMID 33961781]; AKAP1 (BioGRID) [PMID 34079125]; ALG2 (BioGRID) [PMID 35271311]; AMBRA1 (BioGRID) [PMID 30166453]; ANLN (BioGRID) [PMID 31586073]; ARAF (IntAct/BioGRID) [PMID 25852190]; ARF6 (BioGRID) [PMID 34079125]; ARL13B (IntAct/BioGRID) [PMID 32296183]; ATAD3A (IntAct) [PMID 22453275]; ATG16L1 (BioGRID) [PMID 30196744]; ATG9A (BioGRID) [PMID 34369648]; ATP1A1 (BioGRID) [PMID 26344197]; ATP5F1C (BioGRID) [PMID 26344197]; ATP6V0C (BioGRID) [PMID 33961781]; ATXN3 (BioGRID) [PMID 29111377, 30455355]; AURKAIP1 (IntAct/BioGRID) [PMID 29568061]; AURKB (BioGRID) [PMID 31586073]; B2M (IntAct) [PMID 28169297]; BCKDK (IntAct/BioGRID) [PMID 32707033]; BCOR (BioGRID) [PMID 33722704]; BET1 (IntAct/BioGRID) [PMID 29568061]; BMI1 (IntAct) [PMID 34316702].
TECR interacts with BTF3 (BioGRID) [PMID 33644029]; CAND1 (IntAct/BioGRID) [PMID 21145461]; CANX (IntAct/BioGRID) [PMID 26344197, 29568061, 35271311]; CCDC47 (BioGRID) [PMID 35271311]; CCNF (BioGRID) [PMID 36114006]; CCT6A (BioGRID) [PMID 26344197]; CD274 (BioGRID) [PMID 32941674]; CD79A (IntAct/BioGRID) [PMID 32296183]; CDC34 (BioGRID) [PMID 29564676]; CERS2 (BioGRID) [PMID 20937905]; CFTR (IntAct/BioGRID) [PMID 26618866, 29924966, 36012204]; CHMP4C (BioGRID) [PMID 31586073]; CISD1 (BioGRID) [PMID 26344197]; CIT (BioGRID) [PMID 31586073]; CLDN5 (IntAct/BioGRID) [PMID 32296183]; CLN3 (BioGRID) [PMID 23464991]; CLPP (BioGRID) [PMID 32628020]; CLTC (BioGRID) [PMID 26344197]; CLUAP1 (BioGRID) [PMID 29615496]; COIL (BioGRID) [PMID 34079125]; COPA (BioGRID) [PMID 35271311]; COPE (BioGRID) [PMID 35271311]; COX15 (IntAct/BioGRID) [PMID 29128334]; CRB3 (IntAct/BioGRID) [PMID 32296183]; CREB3 (IntAct/BioGRID) [PMID 21516116, 31515488].
TECR interacts with CREB3L1 (IntAct/BioGRID) [PMID 32296183]; CST1 (BioGRID) [PMID 36369321]; CTCF (BioGRID) [PMID 30459231]; CUL3 (IntAct/BioGRID) [PMID 21145461, 35563538]; CUL7 (BioGRID) [PMID 24711643]; DDB1 (BioGRID) [PMID 35271311]; DDOST (BioGRID) [PMID 26344197]; DDR2 (IntAct/BioGRID) [PMID 35384245]; DDRGK1 (BioGRID) [PMID 32807901]; DDX39B (BioGRID) [PMID 26344197]; DLST (IntAct/BioGRID) [PMID 29128334]; DNAJC5 (BioGRID) [PMID 33957083]; DOT1L (BioGRID) [PMID 35850772]; DPF3 (BioGRID) [PMID 26582913]; DPP4 (BioGRID) [PMID 34709727]; DSP (BioGRID) [PMID 22939629]; DUSP4 (IntAct/BioGRID) [PMID 31980649]; DUSP7 (BioGRID) [PMID 28675297]; DYRK1B (IntAct/BioGRID) [PMID 23602568]; DYRK4 (IntAct/BioGRID) [PMID 23602568]; E2F3 (IntAct) [PMID 22157815]; ECT2 (BioGRID) [PMID 31586073]; EGFR (IntAct/BioGRID) [PMID 23956138, 35384245]; EGLN3 (BioGRID) [PMID 26972000]; EHD1 (BioGRID) [PMID 26344197].
TECR interacts with ELOVL1 (BioGRID) [PMID 20937905]; ELOVL4 (IntAct/BioGRID) [PMID 32296183]; ELOVL5 (BioGRID) [PMID 34079125]; EP300 (BioGRID) [PMID 33742100]; EPHA1 (IntAct/BioGRID) [PMID 35384245]; EPN1 (BioGRID) [PMID 33961781]; ERBB2 (IntAct/BioGRID) [PMID 35384245]; ERGIC3 (IntAct/BioGRID) [PMID 32296183]; ESR1 (IntAct/BioGRID) [PMID 21182205]; ESR2 (BioGRID) [PMID 29509190]; FAM209A (IntAct/BioGRID) [PMID 32296183]; FBXO6 (BioGRID) [PMID 32409323]; FBXO7 (BioGRID) [PMID 27503909]; FGFR3 (IntAct/BioGRID) [PMID 35384245]; FSCN1 (BioGRID) [PMID 31298480]; FURIN (BioGRID) [PMID 34709727]; FYN (IntAct/BioGRID) [PMID 31980649]; FZR1 (BioGRID) [PMID 33306668]; G3BP2 (IntAct) [PMID 34901782]; GABRA1 (BioGRID) [PMID 36030824]; GET1 (IntAct/BioGRID) [PMID 32296183]; GOLT1A (IntAct/BioGRID) [PMID 32296183]; GORASP2 (BioGRID) [PMID 26344197]; H3C1 (BioGRID) [PMID 36089195]; H3C10 (BioGRID) [PMID 36089195].
TECR interacts with H3C11 (BioGRID) [PMID 36089195]; H3C12 (BioGRID) [PMID 36089195]; H3C2 (BioGRID) [PMID 36089195]; H3C3 (BioGRID) [PMID 36089195]; H3C4 (BioGRID) [PMID 36089195]; H3C6 (BioGRID) [PMID 36089195]; H3C7 (BioGRID) [PMID 36089195]; H3C8 (BioGRID) [PMID 36089195]; H4C1 (BioGRID) [PMID 30804502]; H4C11 (BioGRID) [PMID 30804502]; H4C12 (BioGRID) [PMID 30804502]; H4C13 (BioGRID) [PMID 30804502]; H4C14 (BioGRID) [PMID 30804502]; H4C15 (BioGRID) [PMID 30804502]; H4C16 (BioGRID) [PMID 30804502]; H4C2 (BioGRID) [PMID 30804502]; H4C3 (BioGRID) [PMID 30804502]; H4C4 (BioGRID) [PMID 30804502]; H4C5 (BioGRID) [PMID 30804502]; H4C6 (BioGRID) [PMID 30804502]; H4C8 (BioGRID) [PMID 30804502]; H4C9 (BioGRID) [PMID 30804502]; HACD1 (IntAct/BioGRID) [PMID 32296183]; HACD2 (IntAct/BioGRID) [PMID 25416956, 30021884, 32296183]; HDAC6 (BioGRID) [PMID 35676659].
TECR interacts with HECW2 (BioGRID) [PMID 24163370]; HIPK4 (IntAct/BioGRID) [PMID 23602568]; HMGB1 (IntAct/BioGRID) [PMID 32203420]; HSD17B12 (BioGRID) [PMID 26344197]; HSF1 (BioGRID) [PMID 36339263]; HSPA1A (BioGRID) [PMID 32687490]; HSPA1B (BioGRID) [PMID 32687490]; HSPA7 (BioGRID) [PMID 32687490]; HSPA8 (BioGRID) [PMID 26344197]; IFITM3 (IntAct/BioGRID) [PMID 30833792, 34709727]; ILK (IntAct/BioGRID) [PMID 23455922, 25852190]; INS (BioGRID) [PMID 32457219]; INSR (IntAct/BioGRID) [PMID 35384245]; ISG15 (IntAct) [PMID 26259872]; ITFG1 (BioGRID) [PMID 25437307]; JAGN1 (IntAct/BioGRID) [PMID 26344197, 32296183]; KCNK3 (IntAct) [PMID 36012204]; KIF14 (BioGRID) [PMID 31586073]; KLF16 (IntAct/BioGRID) [PMID 35140242]; KRAS (BioGRID) [PMID 34079125]; LAMP1 (IntAct/BioGRID) [PMID 29568061]; LAMTOR1 (BioGRID) [PMID 34079125]; LAPTM5 (BioGRID) [PMID 35842443]; LATS1 (BioGRID) [PMID 35941108]; LGALS9 (BioGRID) [PMID 31995728].
TECR interacts with LMBR1L (BioGRID) [PMID 31073040]; LMNB1 (BioGRID) [PMID 34079125]; LMTK3 (IntAct/BioGRID) [PMID 35384245]; LRRK2 (IntAct) [PMID 31046837]; LTK (IntAct/BioGRID) [PMID 35384245]; MAD2L2 (IntAct/BioGRID) [PMID 29656893]; MAGT1 (BioGRID) [PMID 26344197]; MAP1B (BioGRID) [PMID 35777956]; MAP1LC3A (IntAct) [PMID 20562859]; MAP3K14 (IntAct/BioGRID) [PMID 31980649]; MAPK4 (IntAct/BioGRID) [PMID 23602568, 32707033]; MAPT (IntAct) [PMID 35063084]; MAX (BIND) [PMID 12808131]; MBOAT1 (IntAct/BioGRID) [PMID 26496610]; METTL14 (BioGRID) [PMID 36597993]; MFSD14B (IntAct/BioGRID) [PMID 32296183]; MMGT1 (IntAct/BioGRID) [PMID 32296183]; MOGS (BioGRID) [PMID 22939629]; MPZL1 (BioGRID) [PMID 33961781]; MUC1 (IntAct/BioGRID) [PMID 32296183]; MYCN (BioGRID) [PMID 35013218]; MYLK2 (IntAct/BioGRID) [PMID 31980649]; MYO18A (BioGRID) [PMID 33961781]; NDUFS1 (BioGRID) [PMID 26344197]; NFKB1 (BioGRID) [PMID 27609421].
TECR interacts with NOS3 (BioGRID) [PMID 21163940]; NR2C2 (BioGRID) [PMID 30463901]; NTRK1 (IntAct/BioGRID) [PMID 25921289, 35384245]; NTRK3 (IntAct/BioGRID) [PMID 35384245]; OCIAD1 (BioGRID) [PMID 32877691]; P2RY6 (IntAct/BioGRID) [PMID 30833792]; PAK1 (IntAct/BioGRID) [PMID 31980649]; PAXIP1 (BioGRID) [PMID 21163940]; PDHA1 (BioGRID) [PMID 34079125]; PEX3 (BioGRID) [PMID 34079125]; PEX5 (BioGRID) [PMID 33961781]; PGRMC1 (BioGRID) [PMID 35271311]; PGRMC2 (IntAct/BioGRID) [PMID 32296183]; PHB1 (BioGRID) [PMID 27025967]; PJA2 (BioGRID) [PMID 35918402]; PLEKHA4 (BioGRID) [PMID 31091453]; PLEKHG4 (IntAct/BioGRID) [PMID 32203420]; POMK (IntAct/BioGRID) [PMID 32707033]; PRC1 (BioGRID) [PMID 31586073]; PRDM16 (BioGRID) [PMID 30462309]; PRKCB (IntAct/BioGRID) [PMID 31980649]; PRKCZ (IntAct/BioGRID) [PMID 32707033]; PRKN (BioGRID) [PMID 32929329, 35256949, 35509820]; PTEN (BioGRID) [PMID 31685992]; PTK6 (IntAct/BioGRID) [PMID 31980649].
TECR interacts with PTPN1 (BioGRID) [PMID 28675297]; PTPN11 (IntAct/BioGRID) [PMID 33961781, 35384245]; PYHIN1 (BioGRID) [PMID 28077445]; RAB11A (IntAct/BioGRID) [PMID 29568061]; RAB1A (BioGRID) [PMID 26344197]; RAB1B (BioGRID) [PMID 26344197]; RAB35 (BioGRID) [PMID 34079125]; RAF1 (BioGRID) [PMID 36244648]; RB1CC1 (BioGRID) [PMID 34226595]; RC3H2 (BioGRID) [PMID 30209976]; RECQL4 (BioGRID) [PMID 29229926]; RETREG3 (IntAct/BioGRID) [PMID 32296183]; RHOA (IntAct/BioGRID) [PMID 31980649]; RHOB (BioGRID) [PMID 34079125]; RHOT2 (BioGRID) [PMID 22939629]; RIPK4 (IntAct/BioGRID) [PMID 26972000]; RNF113A (BioGRID) [PMID 35819319]; RNF157 (BioGRID) [PMID 28655764]; RNF2 (BioGRID) [PMID 24457600]; RNF4 (BioGRID) [PMID 29180619]; RPN1 (BioGRID) [PMID 22939629, 26344197]; RRP1B (IntAct) [PMID 20926688]; RYBP (IntAct) [PMID 34316702]; SCAMP3 (BioGRID) [PMID 26344197]; SEC61A1 (BioGRID) [PMID 26344197].
TECR interacts with SEC63 (BioGRID) [PMID 33957083]; SGPL1 (BioGRID) [PMID 26344197]; SLC10A6 (IntAct/BioGRID) [PMID 32296183]; SLC15A3 (IntAct/BioGRID) [PMID 30833792]; SLC16A1 (BioGRID) [PMID 24981860]; SLC16A11 (IntAct) [PMID 28666119]; SLC25A10 (BioGRID) [PMID 24981860]; SLC25A3 (BioGRID) [PMID 26344197]; SLC7A14 (IntAct/BioGRID) [PMID 32296183]; SNAI1 (BioGRID) [PMID 29331416]; SNRNP70 (BioGRID) [PMID 29802200]; SOAT1 (IntAct/BioGRID) [PMID 29128334]; SOX2 (BioGRID) [PMID 34732716]; SPRTN (BioGRID) [PMID 33567341]; SRPRB (BioGRID) [PMID 24981860]; SSH1 (BioGRID) [PMID 28675297]; SSR1 (BioGRID) [PMID 26344197]; SSR4 (BioGRID) [PMID 26344197]; STAU1 (BioGRID) [PMID 36232890]; STING1 (IntAct/BioGRID) [PMID 32296183]; STIP1 (BioGRID) [PMID 33239621]; STK32C (IntAct/BioGRID) [PMID 32707033]; STOM (IntAct/BioGRID) [PMID 32296183]; STX18 (BioGRID) [PMID 35271311]; TCTN2 (IntAct/BioGRID) [PMID 26638075].
TECR interacts with TFAM (IntAct/BioGRID) [PMID 32296183]; TGOLN2 (IntAct/BioGRID) [PMID 29568061]; TIPARP (BioGRID) [PMID 35439318]; TMED10 (BioGRID) [PMID 35271311]; TMEM106B (BioGRID) [PMID 33545068]; TMPRSS11B (BioGRID) [PMID 34709727]; TNIP2 (BioGRID) [PMID 27609421]; TOLLIP (BioGRID) [PMID 33545068]; TOMM22 (BioGRID) [PMID 26344197]; TP53 (BioGRID) [PMID 32807901]; TRIM67 (BioGRID) [PMID 36215168]; TUBA1A (IntAct/BioGRID) [PMID 29568061]; TYRO3 (IntAct/BioGRID) [PMID 35384245]; UBL4A (BioGRID) [PMID 23246001]; UFL1 (BioGRID) [PMID 32807901]; UNC93B1 (IntAct/BioGRID) [PMID 30833792]; UQCRC2 (BioGRID) [PMID 26344197]; VAPA (BioGRID) [PMID 35271311]; VAPB (BioGRID) [PMID 35271311]; VAV1 (BioGRID) [PMID 32203420]; VDAC1 (BioGRID) [PMID 26344197]; VDAC2 (BioGRID) [PMID 26344197]; VDAC3 (BioGRID) [PMID 26344197]; VIRMA (BioGRID) [PMID 29507755]; VMA21 (IntAct/BioGRID) [PMID 32296183].
TECR interacts with WWOX (BioGRID) [PMID 30619736]; XRCC3 (IntAct/BioGRID) [PMID 26496610]; YTHDF1 (BioGRID) [PMID 33961781]; ZC3H18 (BioGRID) [PMID 29298432]; ZC3H7A (BioGRID) [PMID 30995489]; ZNF703 (BioGRID) [PMID 33961781]; ZRANB1 (BioGRID) [PMID 35944360].